Set: Secondary hypothyroidism
Species: Homo sapiens
Database: Enrichr library PheWeb 2019
Set type: genes mapped to variants associated with a trait
Resource: http://pheweb.sph.umich.edu/

Genes (17):
ACCSL, ACTBL2, AP001631.10, C1GALT1, CPXM2, DLGAP1, GALNTL6, LDLRAD3, MED18, NPAS3, OXR1, QKI, STRN, TGFB1, TRIML1, U2AF1, ZNF462
